Organism: Sus scrofa
Source: Gene Ontology annotations
Aspect: biological process
Evidence codes: IEA electronic annotation

Genes annotated directly (3):
- DALRD3 (DALR anticodon binding domain containing 3): involved in, IEA
- RARS1: involved in, IEA
- RARS2: involved in, IEA

GO term: arginyl-tRNA aminoacylation
The process of coupling arginine to arginyl-tRNA, catalyzed by arginyl-tRNA synthetase. The arginyl-tRNA synthetase is a class-I synthetase. The activated amino acid is transferred to the 2'-OH group of an alanine accetping tRNA. The 2'-O-aminoacyl-tRNA will ultimately migrate to the 3' position via transesterification.
Identifier: GO:0006420
Parent terms: is a tRNA aminoacylation for protein translation
